Organism: Saccharomyces cerevisiae S288C
Source: Saccharomyces Genome Database phenotype annotations

Genes whose perturbation gives this phenotype (1):
- ASH1 (DNA-binding transcription repressor ASH1): null, classical genetics PMID:8625409

Phenotype: mating type switching: increased
Conversion of a cell of one mating type to a different mating type.
